ZBTB32 (zinc finger and BTB domain containing 32)
Homo sapiens, ChEA3 tissue library, liver

Content: genes co-expressed with the factor in samples of this tissue

Co-expressed genes (300):
ANKRD20A17P, RP11-478C6.2, RPS10P16, RP5-937E21.8, RP11-214K3.25, RP11-508N22.9, SCGB1A1, RP11-407P15.1, ASB15, PFN1P3, PCBP2P1, PPP1R2P2, CCDC179, AC007389.1, HCG22, SPINK7, RP11-84A14.6, XX-FW81066F1.2, RP11-69H7.2, FAM25A, RP11-403I13.4, CCPG1, PFN1P4, BMS1P21, ANKRD7,
AC005779.2, RP11-206L10.8, RP11-73B2.6, BP-2171C21.2, PSPC1P1, AL365273.1, VPS11, API5P2, CTD-2666L21.1, RP13-210D15.4, H3P4, HMGN2P28, ST13P5, YTHDF3, CLCP1, RP11-403I13.9, TRIM26BP, ABHD16A, CTD-2313N18.7, CLCA4, RP11-795F19.5, GLUD1P6, RP11-343C2.7, RP11-741G21.1, CTD-2547E10.6,
CFAP99, RPS21P4, HSFY2, RP11-382B18.5, AC007228.8, RP11-369J21.13, AC018735.1, RP11-212P7.1, GPR79P, IGKJ2, CTD-2285G11.1, PCBP2, SIGLEC22P, ADAD2, MRPL35P3, CALML3, MYH2, IDI2, RP11-23J9.6, AC093642.5, RP11-303G3.6, FADS2B, PGBD4P3, RP11-157L3.6, BMS1P4,
LMAN1L, ENPP7P4, IMPA1P1, RP11-343C2.9, RP11-1221G12.2, RP11-128B16.5, CLDN34, RP11-15B24.3, OR5AK2, MUC22, ST3GAL1P1, RP11-100G15.12, PTCHD3P1, PFN1P6, TEX12, RPL23AP34, STRIP1, AC213203.1, ULK4P2, RP11-25H11.1, FAM91A1, RP11-553K23.2, AC018804.6, RP11-342A23.1, ZNF705EP,
SCAMP1, TSSK1B, ESRRAP2, RP11-123K3.4, AC092835.2, FAM238A, HNRNPA1P62, NUS1P2, RP4-614O4.11, FAM91A3P, FBP2, DEFB109D, UBE2L2, RP11-475I24.9, HNRNPA1P7, TRGV2, BMS1P7, IFITM4P, RP11-274B21.13, RP11-236F9.2, GHRL, PSMB3P2, AC010642.2, SLC6A21P, RBBP4P2,
MIPEPP3, PKD1L3, LRRC77P, C5orf67, RP3-465N24.5, RPL13P6, PDZK1P1, RPL23AP51, OFD1P6Y, EEF1DP2, RP11-346J10.2, ADRB3, RP11-505K9.4, MED28P7, AC000095.12, IGHE, AC010091.1, ANTXRLP1, RP11-697N18.3, OR2A1, NBPF5P, OR6M3P, GOLGA8M, ZP3RP, CTD-2207L17.1,
AC130709.1, GCSHP3, LDHAL6B, LINC00674, AP002884.2, CH17-478G19.2, FAM25BP, RP11-77K12.5, AC023908.1, SUGT1P1, HNRNPCP2, GNRHR, AC092798.2, RP11-23J9.7, AC243587.1, HMGN2P5, RNF2P1, SMURF2P1, ULK4P1, MT1CP, AC010547.9, RP11-6B6.3, RP11-403P17.5, RP11-98L12.2, HCG27,
CEP164P1, RP11-574E24.3, CSNK2A3, RP11-885B4.2, CTC-490E21.12, SIGLEC10, CRNN, PGA5, RP11-605P22.1, DEFB109B, C3orf80, RP11-1281K21.2, DPPA2P3, CCL27, OR5BK1P, WASHC2FP, RP3-454G6.2, CTC-312O10.2, RP11-495P10.10, AC073135.8, CICP6, ATE1OSP, PPP1R2P1, PIK3R6, ZNF705A,
RP11-307N16.6, H3-7, HMGN2P38, RP11-10G12.2, RP11-248C1.3, AC025263.3, HAPSTR1, TRGV1, UBXN8, RP11-58C22.1, KIAA0040, RP11-702H23.2, BMS1P3, NUP210P3, RPL23AP87, PPP1R2B, AC144568.4, POLDIP2, PARGP1, RP11-143H17.1, SPATA20P1, HMGB3P20, SAA2-SAA4, FDPSP7, FXYD6-FXYD2,
RP11-727A23.1, RP11-322E11.6, GLUD1P2, FAM238B, KRT78, PDE4DIPP4, SLC30A5, OR5AK1P, ZFP92, CCDC150P1, SPTLC1P1, RP11-330M2.4, VN1R34P, RPSAP41, RP5-1065J22.4, ZNRF2P2, TSSK2, ACSM5P1, OR2C3, MT1DP, FAM90A26, RP5-1173I20.1, DEFB109A, RP11-643G16.4, RP1-37E16.12,
AC004381.8, RFPL1, RP11-55J15.2, OR5BT1P, PPP1R2, ENPP7P1, HMGN2P27, RP11-360D2.1, COX7BP2, RSU1P3, OR10J7P, RP11-27I1.4, RP11-74C1.2, FGF10, AC016582.2, CD99P1, AC009120.3, CA5B, AC027682.1, RIOX1, ADAM20P1, OR6E1P, SMIM2, LIAT1, RP11-727A23.8,
RP11-848G14.2, GJA9, AF011889.5, OR6U2P, RP11-1036E20.7, CHRNB2, GLUD1P3, RP11-104G3.2, RP11-262H14.11, PDXDC1, ABCB1, RAB40AL, IGKJ1, SEC22B, RPH3A, RP11-141C7.5, LILRA3, C1QTNF9B, CTC-250P20.2, TPTE2P5, RP4-777O23.3, RP11-353N4.5, ERICH6, OR52V1P, RP11-576N17.3
